histone H3K9 methyltransferase activity
Arabidopsis thaliana, Gene Ontology annotations

Catalysis of the reaction: S-adenosyl-L-methionine + histone H3 L-lysine (position 9) = S-adenosyl-L-homocysteine + histone H3 N6-methyl-L-lysine (position 9). This reaction is the addition of up to three methyl groups to the lysine residue at position 9 of the histone H3 protein.

Identifier: GO:0046974
Synonyms: histone H3K9 methylase activity; histone lysine N-methyltransferase activity (H3-K9 specific); histone methylase activity (H3-K9 specific); histone methyltransferase activity (H3-K9 specific); histone-H3K9 methyltransferase activity
Parent terms: is a protein-lysine N-methyltransferase activity; is a histone H3 methyltransferase activity
Child terms with annotated genes: histone H3K9me2 methyltransferase activity (1); histone H3K9 monomethyltransferase activity (6)
Aspect: molecular function
Evidence codes: IBA biological aspect of ancestor; IDA direct assay

Genes annotated directly (4):
- SUVH4 (histone-lysine N-methyltransferase, H3 lysine-9 specific SUVH4-like protein): enables, IDA PMID:11898023
- SUVR1 (histone-lysine N-methyltransferase SUVR2-like protein): enables, IBA
- SUVR2 (SET-domain containing protein lysine methyltransferase family protein): enables, IBA
- SUVR4 (SET-domain containing protein lysine methyltransferase family protein): enables, IDA PMID:17020925; IBA

Further genes annotated to more specific terms (5):
- SUVH7 (histone-lysine N-methyltransferase, H3 lysine-9 specific SUVH3-like protein)
- SUVH5 (SU(VAR)3-9 homolog 5)
- SDG21 (SET domain group 21)
- SUVH6 (SU(VAR)3-9 homolog 6)
- SUVH3 (histone-lysine N-methyltransferase, H3 lysine-9 specific SUVH3-like protein)
